Organism: Homo sapiens
Source: miEAA, miRPathDB GO Molecular function mature

microRNAs (10):
hsa-miR-15b-5p, hsa-miR-15a-5p, hsa-miR-424-5p, hsa-miR-497-5p, hsa-miR-541-5p, hsa-miR-6835-3p, hsa-miR-195-5p, hsa-miR-4638-3p, hsa-miR-103a-3p, hsa-miR-6838-5p

microRNA set: activin binding
